# immunodeficiency 40

Organism: Homo sapiens
Source: Alliance of Genome Resources disease annotations
Evidence codes: IAGP association of genotype and phenotype

A combined T cell and B cell immunodeficiency characterized by reduced T-cell number and function, with variable defects in B-cell and NK-cell function resulting in onset in early childhood of invasive bacterial and viral infections that has material basis in homozygous or compound heterozygous mutation in the DOCK2 gene on chromosome 5q35.1.

Associated genes (1):
- DOCK2 (dedicator of cytokinesis 2): implicated, IAGP

Identifier: DOID:0111951
Synonyms: DOCK2 deficiency; IMD40
Parent terms: is a autosomal recessive disease; is a combined T cell and B cell immunodeficiency
